THIAZOLIDINEDIONE
Homo sapiens, Probes & Drugs

Targets (7):
- GAA (alpha glucosidase): biochemical pActivity 6.27
- PPARG (peroxisome proliferator activated receptor gamma): agonist
- GSK3A (glycogen synthase kinase 3 alpha): biochemical pActivity 4.0
- MGAM (maltase-glucoamylase): biochemical pActivity 6.27
- SI (sucrase-isomaltase): biochemical pActivity 6.27
- GSK3B (glycogen synthase kinase 3 beta): biochemical pActivity 4.0
- MGAM2 (maltase-glucoamylase 2 (putative)): biochemical pActivity 6.27
